Relations of Homo sapiens MPO in MSigDB transcription factor motif sets, through Pathway Commons

MPO has its expression controlled by CBFA2T2; CBFA2T3; ETS2; KLF12; MAF; MAZ; RUNX1; SPI1; STAT4; STAT6.